GO term: actin cortical patch localization
Species: Schizosaccharomyces pombe
Database: Gene Ontology annotations
Description: Any process in which actin cortical patches are transported to, or maintained in, a specific location. An actin cortical patch is a discrete actin-containing structure found just beneath the plasma membrane in fungal cells.
Identifier: GO:0051666
Synonyms: actin cortical patch localisation; establishment and maintenance of actin cortical patch localization
Parent terms: is a cellular localization
Aspect: biological process
Evidence codes: IEA electronic annotation

Genes annotated directly (3):
- hob1 (BAR adaptor protein Hob1): involved in, IEA
- lsb4 (actin cortical patch component Lsb4): involved in, IEA
- hob3 (BAR adaptor protein Hob3): involved in, IEA
